ENO1 (Homo sapiens): relations recorded in MSigDB transcription factor motif sets

ENO1 has its expression controlled by ATF4; BACH1; BACH2; HIF1A [PMID 8955077, 9436976, 27287256]; JUN; MAFG; NFE2; NFE2L1; NFE2L2; TFCP2.